growth hormone receptor signaling pathway via JAK-STAT
Canis lupus familiaris, Gene Ontology annotations

The process in which STAT proteins (Signal Transducers and Activators of Transcription) are activated by members of the JAK (janus activated kinase) family of tyrosine kinases, following the binding of physiological ligands to the growth hormone receptor. Once activated, STATs dimerize and translocate to the nucleus and modulate the expression of target genes.

Identifier: GO:0060397
Synonyms: JAK-STAT cascade involved in growth hormone signalling pathway
Parent terms: is a growth hormone receptor signaling pathway
Aspect: biological process
Evidence codes: IBA biological aspect of ancestor; IEA electronic annotation

Genes annotated directly (2):
- STAT6 (signal transducer and activator of transcription 6): involved in, IBA
- TYK2 (tyrosine kinase 2): involved in, IEA

Genes annotated directly: involved in, IBA; IEA (5):
- JAK1 (Janus kinase 1)
- JAK2 (Janus kinase 2)
- JAK3 (Janus kinase 3)
- STAT3 (signal transducer and activator of transcription 3)
- STAT5A (signal transducer and activator of transcription 5A)
